Organism: Danio rerio
Source: Gene Ontology annotations
Aspect: molecular function
Evidence codes: IEA electronic annotation

Genes annotated directly (1):
- tmem181 (transmembrane protein 181): enables, IEA

GO term: toxic substance binding
Binding to a toxic substance, a poisonous substance that causes damage to biological systems.
Identifier: GO:0015643
Parent terms: is a binding
